Organism: Homo sapiens
Source: Harmonizome dataset GO Biological Process Annotations 2025
Set type: biological process
Association: gene-biological process associations from curated gene annotations
Measurement: association by literature curation

Genes (31):
- ACVR1 (activin A receptor type 1)
- ACVRL1 (activin A receptor like type 1)
- AIDA (axin interactor, dorsalization associated)
- BMP1 (bone morphogenetic protein 1)
- BMPR1A (bone morphogenetic protein receptor type 1A)
- BMPR1B (bone morphogenetic protein receptor type 1B)
- CAPRIN2 (caprin family member 2)
- CER1 (cerberus 1, DAN family BMP antagonist)
- CHRD (chordin)
- DSCAML1 (DS cell adhesion molecule like 1)
- FBXL15 (F-box and leucine rich repeat protein 15)
- FGF8 (fibroblast growth factor 8)
- GLI2 (GLI family zinc finger 2)
- GREM1 (gremlin 1, DAN family BMP antagonist)
- HOXA11 (homeobox A11)
- HOXD11 (homeobox D11)
- IFT122 (intraflagellar transport 122)
- LHX1 (LIM homeobox 1)
- LINC02762 (long independently transcribed non-coding RNA 2762)
- LMX1B (LIM homeobox transcription factor 1 beta)
- MDFI (MyoD family inhibitor)
- NOG (noggin)
- PTCH1 (patched 1)
- SFRP1 (secreted frizzled related protein 1)
- SHH (sonic hedgehog signaling molecule)
- SIX3 (SIX homeobox 3)
- TBX20 (T-box transcription factor 20)
- TLL1 (tolloid like 1)
- TLL2 (tolloid like 2)
- WNT8A (Wnt family member 8A)
- WNT8B (Wnt family member 8B)

Gene set: dorsal/ventral pattern formation
The regionalization process in which the areas along the dorsal/ventral axis are established that will lead to differences in cell differentiation. The dorsal/ventral axis is defined by a line that runs orthogonal to both the anterior/posterior and left/right axes. The dorsal end is defined by the upper or back side of an organism. The ventral end is defined by the lower or front side of an organism. (Gene Ontology, GO_0009953)
Link: http://amigo.geneontology.org/amigo/term/GO:0009953
